Organism: Homo sapiens
Source: DSigDB
Evidence: approved drug, ChEMBL activity

Targets (26):
- PDGFRB (platelet derived growth factor receptor beta): Ki 1000.0 nM
- MAP4K5 (mitogen-activated protein kinase kinase kinase kinase 5): Ki 316.23 nM
- FGFR1 (fibroblast growth factor receptor 1): Ki 1995.26 nM
- AXL (AXL receptor tyrosine kinase): Ki 251.19 nM
- GMNN (geminin DNA replication inhibitor): Potency 26608.6 nM
- FYN (FYN proto-oncogene, Src family tyrosine kinase): Ki 630.96 nM
- LTK (leukocyte receptor tyrosine kinase): Ki 398.11 nM
- KDR (kinase insert domain receptor): Ki 6.31 nM
- MTOR (mechanistic target of rapamycin kinase): Potency 9159.0 nM; Potency 4091.2 nM
- MAP2K2 (mitogen-activated protein kinase kinase 2): Ki 1584.89 nM
- MAPK14 (mitogen-activated protein kinase 14): Ki 2511.89 nM
- ACVR1 (activin A receptor type 1): Ki 199.53 nM
- HTT (huntingtin): Potency 12589.3 nM
- TYRO3 (TYRO3 protein tyrosine kinase): Ki 63.1 nM
- LCK (LCK proto-oncogene, Src family tyrosine kinase): Ki 39.81 nM
- PDGFRA (platelet derived growth factor receptor alpha): Ki 158.49 nM
- ALK (ALK receptor tyrosine kinase): Ki 1584.89 nM
- ABL1 (ABL proto-oncogene 1, non-receptor tyrosine kinase): Ki 31.62 nM
- FLT1 (fms related receptor tyrosine kinase 1): Ki 63.1 nM
- BTK (Bruton tyrosine kinase): Ki 1258.93 nM
- AURKB (aurora kinase B): Ki 2511.89 nM
- LRRK2 (leucine rich repeat kinase 2): Ki 1995.26 nM
- ROCK2 (Rho associated coiled-coil containing protein kinase 2): Ki 100.0 nM
- MAP4K4 (mitogen-activated protein kinase kinase kinase kinase 4): Ki 158.49 nM
- RET (ret proto-oncogene): Ki 19.95 nM
- MAP2K1 (mitogen-activated protein kinase kinase 1): Ki 1000.0 nM

Compound: Vandetanib
